Set: localization (part 2 of 2)
Species: Homo sapiens
Database: Harmonizome dataset GO Biological Process Annotations 2015
Description: Any process in which a cell, a substance, or a cellular entity, such as a protein complex or organelle, is transported to or maintained in a specific location. (Gene Ontology, GO_0051179)
Link: http://amigo.geneontology.org/amigo/term/GO:0051179
Set type: biological process

Genes, continued:
NPNT NPPB NPR1 NPR3 NPTX1 NPY NPY2R NR0B1 NR1H3 NR1I2 NR5A1 NRAS NRBP1 NRCAM NRIP1 NRP1 NRXN1 NRXN2 NRXN3 NSF NSMAF NSRP1 NTN1 NTRK2 NUBP1
NUDT4 NUMA1 NUP107 NUP133 NUP153 NUP155 NUP160 NUP188 NUP205 NUP210 NUP214 NUP35 NUP37 NUP42 NUP43 NUP50 NUP54 NUP58 NUP62 NUP62CL NUP85 NUP88 NUP93 NUP98 NUS1
NUSAP1 NUTF2 NXF1 NXF3 NXF5 NXT1 NXT2 OAZ1 OAZ3 OBP2A OBP2B OBSCN OBSL1 OCA2 OGA OLFM2 OLR1 OPA1 OPHN1 OPRD1 OPRM1 OPTN OR1D2 ORAI1 ORAI3
ORM1 ORM2 OS9 OSBP OSBP2 OSBPL10 OSBPL11 OSBPL1A OSBPL2 OSBPL3 OSBPL5 OSBPL6 OSBPL7 OSBPL8 OSBPL9 OSCP1 OSTM1 OTOF OXA1L OXTR P2RX1 P2RX2 P2RX3 P2RX4 P2RX5
P2RX6 P2RX7 P2RY1 P2RY12 P2RY4 P2RY6 PABPN1 PACS1 PACS2 PACSIN1 PACSIN2 PACSIN3 PADI6 PAEP PAF1 PAFAH1B1 PAK1 PALM PALS1 PAM16 PAN3 PANX1 PANX2 PANX3 PAQR3
PARD3 PARK7 PARP3 PARP4 PAX6 PCLO PCM1 PCSK4 PCSK5 PCSK6 PCSK9 PCTP PCYOX1 PDCD10 PDCD6 PDCD6IP PDE2A PDGFA PDGFB PDIA2 PDIA3 PDIA4 PDIA6 PDLIM7 PDPN
PDX1 PDZD11 PDZK1 PEA15 PECAM1 PES1 PEX1 PEX10 PEX12 PEX13 PEX14 PEX16 PEX19 PEX2 PEX26 PEX3 PEX5 PEX5L PEX6 PEX7 PF4 PFN1 PGAP1 PGAP2 PGBD1
PHAX PHETA1 PHETA2 PHIP PI4K2A PI4KB PICALM PICK1 PIEZO1 PIEZO2 PIGR PIGW PIK3C2A PIK3C3 PIK3CD PIK3CG PIK3R1 PIK3R2 PIK3R4 PIKFYVE PINX1 PIP5K1A PIP5K1C PITPNA PITPNB
PITPNC1 PITPNM1 PITPNM2 PITPNM3 PKD1 PKD1L1 PKD1L2 PKD1L3 PKD2 PKD2L1 PKD2L2 PKDCC PKDREJ PKP2 PKP3 PLA2G10 PLA2G1B PLA2G3 PLA2G4A PLA2G4F PLA2G5 PLA2R1 PLAT PLCD4 PLCG2
PLCZ1 PLD2 PLD4 PLEK PLEKHA1 PLEKHA8 PLEKHF1 PLEKHF2 PLG PLIN2 PLIN3 PLIN5 PLK1 PLLP PLN PLOD3 PLP2 PLRG1 PLTP PLXNA2 PML PMP2 PMPCA PMPCB PNLIP
PNP PNPLA2 PNPLA8 PNPT1 POFUT3 POLA2 POLDIP3 POLR2D POLR2M POM121 POPDC1 POU1F1 POU2F2 PPARA PPARD PPARG PPAT PPBP PPFIA1 PPFIA2 PPFIA3 PPFIA4 PPIA PPID PPIL2
PPP1R10 PPP1R15A PPP3CA PPP3CB PPT1 PPY PRAF2 PREB PRELID1 PRELID2 PRELID3A PRELID3B PRF1 PRG4 PRICKLE1 PRIMA1 PRKAA2 PRKAB2 PRKACA PRKACB PRKACG PRKAG2 PRKAG3 PRKAR1A PRKAR1B
PRKAR2A PRKAR2B PRKCB PRKCE PRKCI PRKCZ PRKD1 PRKG2 PRKN PRL PRLR PROS1 PRPF19 PRPF6 PRSS12 PSAP PSD PSD2 PSD3 PSD4 PSEN1 PSEN2 PSMD10 PSRC1 PSTPIP1
PTCH1 PTGDS PTGER3 PTGES2 PTK2 PTPN23 PTPRC PTPRG PTPRK PTPRN PTPRU PTTG1IP PUM1 PYCARD PYGO1 QKI RAB10 RAB11A RAB11B RAB11FIP1 RAB11FIP2 RAB11FIP3 RAB11FIP4 RAB11FIP5 RAB12
RAB13 RAB14 RAB15 RAB17 RAB18 RAB19 RAB1A RAB1B RAB20 RAB21 RAB22A RAB23 RAB24 RAB25 RAB26 RAB27A RAB27B RAB29 RAB2A RAB2B RAB30 RAB31 RAB32 RAB33A RAB33B
RAB34 RAB35 RAB36 RAB37 RAB38 RAB39A RAB39B RAB3A RAB3B RAB3C RAB3D RAB3GAP1 RAB3GAP2 RAB3IL1 RAB3IP RAB40A RAB40AL RAB40B RAB40C RAB41 RAB42 RAB43 RAB4A RAB4B RAB5A
RAB5B RAB5C RAB6A RAB6B RAB6C RAB7A RAB7B RAB8A RAB8B RAB9A RAB9B RABEP1 RABEP2 RABEPK RABGEF1 RABIF RABL2A RABL2B RABL3 RAC1 RACGAP1 RAD21 RAD21L1 RAE1 RAF1
RALA RALBP1 RAMP1 RAMP2 RAMP3 RAN RANBP1 RANBP17 RANBP2 RANBP3 RANBP3L RANBP6 RANGRF RAP1A RAP2A RAPGEF2 RAPGEF4 RAPGEF6 RAPSN RARA RARB RARG RASA3 RASEF RASGRP1
RASSF9 RB1 RBFOX1 RBM15B RBM22 RBM8A RBP1 RBP2 RBP3 RBP4 RBP5 RBP7 RBPJ RBSN RCC2 RDX REEP1 REEP2 RELN REP15 REPS1 RER1 RERE REST RFFL
RFT1 RFTN1 RFTN2 RGP1 RGPD1 RGPD2 RGPD3 RGPD4 RGPD8 RGS14 RHAG RHBDF1 RHBDF2 RHBG RHCE RHCG RHD RHOB RHOBTB3 RHOD RHOT1 RHOT2 RIC1 RILP RILPL1
RILPL2 RIMS1 RIMS2 RIMS3 RIMS4 RIN1 RIN2 RIN3 RINL RINT1 RITA1 RLBP1 RNF126 RNF19B RNPS1 ROPN1B RP2 RPAIN RPGR RPH3A RPH3AL RPL10 RPL10A RPL11 RPL12
RPL13 RPL13A RPL14 RPL15 RPL18 RPL18A RPL19 RPL21 RPL22 RPL23 RPL23A RPL24 RPL26 RPL26L1 RPL27 RPL27A RPL28 RPL29 RPL3 RPL30 RPL31 RPL32 RPL34 RPL35 RPL35A
RPL36 RPL36A RPL37 RPL37A RPL38 RPL39 RPL3L RPL4 RPL41 RPL5 RPL6 RPL7 RPL7A RPL8 RPL9 RPLP0 RPLP1 RPLP2 RPN1 RPN2 RPS10 RPS11 RPS12 RPS13 RPS14
RPS15 RPS15A RPS16 RPS17 RPS18 RPS19 RPS2 RPS20 RPS21 RPS23 RPS24 RPS25 RPS27 RPS27A RPS28 RPS29 RPS3 RPS3A RPS4X RPS4Y1 RPS5 RPS6 RPS7 RPS8 RPS9
RPSA RRAGA RRAGB RRAGC RRAGD RRBP1 RRS1 RSRC1 RTN2 RTN3 RTP1 RTP2 RTP3 RTP4 RTRAF RUBCN RUFY1 RUVBL2 RXRA RXRB RXRG RYR1 RYR2 RYR3 S100A10
S100A12 S100A13 S100A6 S100A7 S100A8 S100A9 SAA1 SAMM50 SAR1A SAR1B SARAF SARNP SBSPON SCAMP1 SCAMP2 SCAMP3 SCAMP4 SCAMP5 SCARA3 SCARA5 SCARB1 SCARB2 SCARF1 SCARF2 SCFD1
SCFD2 SCG2 SCG3 SCG5 SCGB3A2 SCIN SCN10A SCN11A SCN1A SCN1B SCN2A SCN2B SCN3A SCN3B SCN4A SCN4B SCN5A SCN7A SCN8A SCN9A SCNN1A SCNN1B SCNN1D SCNN1G SCO1
SCO2 SCP2 SCRIB SCRN1 SCRN2 SCRN3 SCT SCYL1 SCYL2 SDAD1 SDCBP SDCBP2 SDF4 SEC11A SEC11C SEC13 SEC14L1 SEC14L2 SEC14L3 SEC14L4 SEC14L5 SEC14L6 SEC16A SEC16B SEC22A
SEC22B SEC22C SEC23A SEC23B SEC23IP SEC24A SEC24B SEC24C SEC24D SEC31A SEC31B SEC61A1 SEC61A2 SEC61B SEC61G SEC62 SEC63 SEH1L SELENBP1 SELENOK SELENOS SELP SENP2 SERAC1 SERINC1
SERINC2 SERINC3 SERINC5 SERP1 SERP2 SERPINA1 SERPINA5 SERPINA6 SERPINA7 SERPINE1 SERPINE2 SERPINF2 SERPING1 SESN2 SET SFT2D1 SFT2D2 SFT2D3 SFTPA1 SFTPD SFXN1 SFXN2 SFXN3 SFXN4 SFXN5
SGF29 SGIP1 SGK1 SGK2 SGO1 SGSM2 SGSM3 SH3BP4 SH3D19 SH3GL1 SH3GL2 SH3GL3 SH3KBP1 SH3PXD2B SHANK1 SHANK3 SHH SHROOM2 SHROOM3 SIDT1 SIDT2 SIGLEC1 SIGMAR1 SIL1 SIN3A
SIX1 SIX2 SIX3 SIX4 SLBP SLC10A1 SLC10A2 SLC10A3 SLC10A4 SLC10A5 SLC10A6 SLC10A7 SLC11A1 SLC11A2 SLC12A1 SLC12A2 SLC12A3 SLC12A4 SLC12A5 SLC12A6 SLC12A7 SLC12A8 SLC12A9 SLC13A1 SLC13A2
SLC13A3 SLC13A4 SLC13A5 SLC14A1 SLC14A2 SLC15A1 SLC15A2 SLC15A3 SLC15A4 SLC15A5 SLC16A1 SLC16A10 SLC16A11 SLC16A12 SLC16A13 SLC16A14 SLC16A2 SLC16A3 SLC16A4 SLC16A5 SLC16A6 SLC16A7 SLC16A8 SLC16A9 SLC17A1
SLC17A2 SLC17A3 SLC17A4 SLC17A5 SLC17A6 SLC17A7 SLC17A8 SLC17A9 SLC18A1 SLC18A2 SLC18A3 SLC18B1 SLC19A1 SLC19A2 SLC19A3 SLC19A4P SLC1A1 SLC1A2 SLC1A3 SLC1A4 SLC1A5 SLC1A6 SLC1A7 SLC20A1 SLC20A2
SLC22A1 SLC22A10 SLC22A11 SLC22A12 SLC22A13 SLC22A14 SLC22A15 SLC22A16 SLC22A17 SLC22A2 SLC22A20P SLC22A23 SLC22A24 SLC22A25 SLC22A3 SLC22A4 SLC22A5 SLC22A6 SLC22A7 SLC22A8 SLC22A9 SLC23A1 SLC23A2 SLC23A3 SLC24A1
SLC24A2 SLC24A3 SLC24A4 SLC24A5 SLC25A1 SLC25A10 SLC25A11 SLC25A12 SLC25A13 SLC25A14 SLC25A15 SLC25A16 SLC25A17 SLC25A18 SLC25A19 SLC25A2 SLC25A20 SLC25A21 SLC25A22 SLC25A23 SLC25A24 SLC25A25 SLC25A26 SLC25A27 SLC25A28
SLC25A29 SLC25A3 SLC25A30 SLC25A31 SLC25A32 SLC25A33 SLC25A34 SLC25A35 SLC25A36 SLC25A37 SLC25A38 SLC25A39 SLC25A4 SLC25A40 SLC25A41 SLC25A42 SLC25A43 SLC25A44 SLC25A45 SLC25A46 SLC25A47 SLC25A48 SLC25A5 SLC25A51 SLC25A52
SLC25A53 SLC25A6 SLC26A1 SLC26A10P SLC26A11 SLC26A2 SLC26A3 SLC26A4 SLC26A5 SLC26A6 SLC26A7 SLC26A8 SLC26A9 SLC27A1 SLC27A2 SLC27A4 SLC27A5 SLC27A6 SLC28A1 SLC28A2 SLC28A3 SLC29A1 SLC29A2 SLC29A3 SLC29A4
SLC2A1 SLC2A10 SLC2A11 SLC2A12 SLC2A13 SLC2A14 SLC2A2 SLC2A3 SLC2A4 SLC2A5 SLC2A6 SLC2A7 SLC2A8 SLC2A9 SLC30A1 SLC30A10 SLC30A2 SLC30A3 SLC30A4 SLC30A5 SLC30A6 SLC30A7 SLC30A8 SLC30A9 SLC31A1
SLC31A2 SLC32A1 SLC33A1 SLC33A2 SLC34A1 SLC34A2 SLC34A3 SLC35A1 SLC35A2 SLC35A3 SLC35A4 SLC35A5 SLC35B1 SLC35B2 SLC35B3 SLC35B4 SLC35C1 SLC35D1 SLC35D2 SLC35D3 SLC35E1 SLC35F1 SLC35F2 SLC35F3 SLC35F4
SLC35F5 SLC35F6 SLC35G1 SLC35H1 SLC36A1 SLC36A2 SLC36A3 SLC36A4 SLC37A1 SLC37A2 SLC37A3 SLC37A4 SLC38A1 SLC38A10 SLC38A11 SLC38A2 SLC38A3 SLC38A4 SLC38A5 SLC38A6 SLC38A7 SLC38A8 SLC38A9 SLC39A1 SLC39A10
SLC39A11 SLC39A12 SLC39A13 SLC39A14 SLC39A2 SLC39A3 SLC39A4 SLC39A5 SLC39A6 SLC39A7 SLC39A8 SLC39A9 SLC3A1 SLC3A2 SLC40A1 SLC41A1 SLC41A2 SLC41A3 SLC43A1 SLC43A2 SLC43A3 SLC44A1 SLC44A2 SLC44A3 SLC44A4
SLC44A5 SLC45A3 SLC45A4 SLC46A1 SLC46A2 SLC46A3 SLC47A1 SLC47A2 SLC48A1 SLC49A3 SLC49A4 SLC4A1 SLC4A10 SLC4A11 SLC4A2 SLC4A3 SLC4A4 SLC4A5 SLC4A7 SLC4A8 SLC4A9 SLC50A1 SLC51A SLC51B SLC52A1
SLC52A2 SLC52A3 SLC5A1 SLC5A10 SLC5A11 SLC5A12 SLC5A2 SLC5A4 SLC5A5 SLC5A6 SLC5A7 SLC5A8 SLC5A9 SLC60A1 SLC60A2 SLC61A1 SLC66A1 SLC67A1 SLC67A2 SLC6A1 SLC6A11 SLC6A12 SLC6A13 SLC6A14 SLC6A15
SLC6A16 SLC6A17 SLC6A18 SLC6A19 SLC6A2 SLC6A20 SLC6A3 SLC6A4 SLC6A5 SLC6A6 SLC6A7 SLC6A8 SLC6A9 SLC71A1 SLC71A2 SLC75A1 SLC7A1 SLC7A10 SLC7A11 SLC7A13 SLC7A14 SLC7A2 SLC7A3 SLC7A4 SLC7A5
SLC7A6 SLC7A6OS SLC7A7 SLC7A8 SLC7A9 SLC8A1 SLC8A2 SLC8A3 SLC8B1 SLC9A1 SLC9A2 SLC9A3 SLC9A4 SLC9A5 SLC9A6 SLC9A7 SLC9A8 SLC9A9 SLC9B1 SLC9B2 SLC9C1 SLC9C2 SLC9D1 SLCO1A2 SLCO1B1
SLCO1B3 SLCO1B7 SLCO1C1 SLCO2A1 SLCO2B1 SLCO3A1 SLCO4A1 SLCO4C1 SLCO5A1 SLCO6A1 SLIT1 SLN SLU7 SMAD2 SMAD3 SMAD7 SMDT1 SMG1 SMG5 SMG6 SMG7 SMO SMPD3 SMURF1 SMYD3
SNAP23 SNAP25 SNAP29 SNAP91 SNAPIN SNCA SNCG SNF8 SNPH SNUPN SNX1 SNX10 SNX11 SNX12 SNX13 SNX14 SNX15 SNX16 SNX17 SNX18 SNX19 SNX2 SNX20 SNX21 SNX22
SNX24 SNX25 SNX27 SNX3 SNX30 SNX31 SNX32 SNX33 SNX4 SNX5 SNX6 SNX7 SNX8 SNX9 SOAT1 SOAT2 SOD1 SORBS1 SORL1 SORT1 SPAG4 SPAG9 SPARC SPAST SPATA7
SPCS1 SPCS2 SPCS3 SPDL1 SPESP1 SPG7 SPICE1 SPIRE1 SPIRE2 SPNS1 SPNS2 SPNS3 SPO11 SPRN SPRY1 SPRY2 SPTBN1 SPTBN2 SPTBN4 SPTBN5 SPX SQSTM1 SRC SRCIN1 SRGN
SRI SRP14 SRP19 SRP54 SRP68 SRP72 SRP9 SRPRA SRPRB SRRM1 SRSF1 SRSF10 SRSF11 SRSF12 SRSF2 SRSF3 SRSF4 SRSF5 SRSF6 SRSF7 SRSF9 SSC4D SSC5D SSNA1 SSR1
SSR2 SSR3 SSR4 SSX2IP STAB1 STAB2 STAM STAM2 STAP1 STAR STARD10 STARD3 STARD4 STARD5 STARD6 STAT3 STAT5A STAT5B STATH STAU1 STAU2 STEAP1 STEAP1B STEAP2 STEAP3
STEAP4 STIL STIM1 STIM2 STK11 STK11IP STK25 STOML2 STON2 STRA6 STRADA STRADB STX10 STX11 STX12 STX16 STX17 STX18 STX19 STX1A STX1B STX2 STX3 STX4 STX5
STX6 STX7 STX8 STXBP1 STXBP2 STXBP3 STXBP4 STXBP5 STXBP5L STXBP6 STYX SUFU SUMO1 SUMO3 SUN1 SUN2 SUN3 SUN5 SUPT6H SUPT7L SURF1 SURF4 SUSD2 SV2A SV2B
SV2C SVBP SVOP SVOPL SYCN SYK SYN1 SYN2 SYN3 SYNDIG1 SYNE1 SYNE2 SYNE3 SYNGAP1 SYNGR1 SYNGR2 SYNJ1 SYNJ2BP SYNPR SYNRG SYP SYPL1 SYPL2 SYS1 SYT1
SYT10 SYT11 SYT12 SYT13 SYT14 SYT16 SYT17 SYT2 SYT3 SYT4 SYT5 SYT6 SYT7 SYT8 SYT9 SYTL1 SYTL2 SYTL3 SYTL4 SYTL5 TACC1 TACC2 TACC3 TACR2 TAF3
TAF7 TAF8 TAMALIN TAOK2 TAP1 TAP2 TAPBP TBC1D10A TBC1D10B TBC1D10C TBC1D14 TBC1D17 TBC1D20 TBC1D32 TBC1D4 TBC1D5 TBCCD1 TBCD TBX3 TC2N TCAF1 TCAF2 TCF7L2 TCIRG1 TCN1
TCN2 TCOF1 TCP1 TERB1 TERF2 TERF2IP TESC TEX14 TEX15 TEX261 TF TFR2 TFRC TG TGFB1 TGFB2 TGFB3 TGFBR2 TGFBRAP1 TGM2 TGS1 TH THBS1 THOC1 THOC2
THOC3 THOC5 THOC6 THOC7 THRA TIMM10 TIMM10B TIMM13 TIMM17A TIMM17B TIMM21 TIMM22 TIMM23 TIMM44 TIMM50 TIMM8A TIMM8B TIMM9 TIMP1 TINAG TINAGL1 TINF2 TJP2 TLK1 TLN1
TLN2 TLR2 TM9SF2 TMC1 TMC2 TMC3 TMC4 TMC5 TMC6 TMC7 TMC8 TMCO6 TMED1 TMED10 TMED2 TMED3 TMED4 TMED5 TMED6 TMED8 TMED9 TMEM106B TMEM115 TMEM165 TMEM201
TMEM266 TMEM33 TMEM37 TMEM38A TMEM38B TMEM63A TMEM63B TMEM63C TMEM79 TMEM9 TMF1 TMPRSS13 TMPRSS15 TMPRSS2 TMPRSS3 TMPRSS4 TMPRSS5 TMSB10 TMSB4X TMSB4Y TNF TNFAIP2 TNFAIP3 TNFSF13B TNIK
TNK2 TNKS TNKS2 TNP2 TNPO1 TNPO2 TNPO3 TNS4 TOB1 TOLLIP TOM1 TOM1L1 TOM1L2 TOMM20 TOMM20L TOMM22 TOMM34 TOMM40 TOMM40L TOMM5 TOMM6 TOMM7 TOMM70 TONSL TOPORS
TOR1A TOR1AIP1 TOR1AIP2 TP53 TP73 TPCN1 TPCN2 TPD52 TPGS1 TPR TPT1 TPTE TPTE2 TRAF3IP2 TRAK1 TRAK2 TRAM1 TRAM1L1 TRAM2 TRAPPC1 TRAPPC10 TRAPPC11 TRAPPC12 TRAPPC2 TRAPPC2L
TRAPPC3 TRAPPC3L TRAPPC4 TRAPPC5 TRAPPC6A TRAPPC6B TRAPPC8 TRDN TREM1 TRIAP1 TRIM27 TRIM3 TRIM36 TRIM72 TRIM9 TRIP10 TRIP11 TRIP4 TRNT1 TRPA1 TRPC1 TRPC3 TRPC4 TRPC4AP TRPC5
TRPC6 TRPC7 TRPM1 TRPM2 TRPM3 TRPM4 TRPM5 TRPM6 TRPM7 TRPM8 TRPS1 TRPV1 TRPV2 TRPV3 TRPV4 TRPV5 TRPV6 TSC1 TSC2 TSC22D3 TSG101 TSNARE1 TSNAX TSPAN1 TSPAN10
TSPAN14 TSPAN15 TSPAN17 TSPAN33 TSPAN5 TSPO TSPO2 TSPOAP1 TST TTC21B TTC8 TTN TTPA TTPAL TTR TTYH1 TTYH2 TTYH3 TUB TUBA1A TUBA1B TUBA1C TUBA4A TUBB TUBB1
TUBB2A TUBB2B TUBB3 TUBB4A TUBB4B TUBB6 TULP1 TUSC2 TUSC3 TWF1 TWF2 TXLNA TXNDC5 TXNIP TYRO3 U2AF2 UBA52 UBAC2 UBAP1 UBB UBC UBE2O UBE2Q1 UBE3A UBL4A
UCHL1 UCN UCP1 UCP2 UCP3 UEVLD UGT8 ULK1 UMPS UNC119 UNC119B UNC13A UNC13B UNC13C UNC13D UNC50 UNC79 UNC80 UNC93B1 UPF1 UPF2 UPF3A UPF3B UPK3A UPRT
UQCR10 UQCR11 UQCRC1 UQCRFS1 UQCRH UQCRQ USE1 USF2 USO1 USP20 USP33 USP4 USP6NL UVRAG UXT VAMP1 VAMP2 VAMP3 VAMP4 VAMP5 VAMP7 VAMP8 VANGL2 VAPA VAPB
VCL VCP VDAC1 VDAC2 VDAC3 VDR VEGFA VEGFB VEGFC VEGFD VGF VIP VIPAS39 VLDLR VMP1 VPS11 VPS13A VPS13B VPS13C VPS13D VPS16 VPS18 VPS25 VPS26A VPS26B
VPS26C VPS28 VPS29 VPS33A VPS33B VPS35 VPS35L VPS36 VPS37A VPS37B VPS37C VPS37D VPS39 VPS41 VPS45 VPS4A VPS4B VPS51 VPS52 VPS53 VPS54 VPS9D1 VRK1 VRK2 VRK3
VTA1 VTCN1 VTI1A VTI1B VTN VWF WAPL WAS WASHC1 WASHC2A WASHC2C WASHC3 WASHC4 WASHC5 WASL WBP2 WDFY3 WDFY4 WDPCP WDR1 WDR19 WDR35 WDR45 WDR45B WFS1
WHAMM WIPI1 WIPI2 WNK1 WNK4 WNT11 WNT3A WNT4 WNT5A WNT7A WRN WWP1 XBP1 XCL1 XCR1 XDH XK XPO1 XPO4 XPO5 XPO6 XPO7 XPOT YES1 YIF1A
YIPF5 YKT6 YWHAB YWHAE YWHAG YWHAH YWHAQ YWHAZ YY1 ZACN ZBTB16 ZC3H11A ZC3H3 ZDHHC13 ZDHHC15 ZDHHC17 ZDHHC18 ZDHHC22 ZDHHC23 ZDHHC3 ZFAND2B ZFAND6 ZFPL1 ZFYVE16 ZFYVE27
ZFYVE9 ZG16 ZMAT3 ZNF207 ZNF384 ZNF385A ZP2 ZP3 ZP4 ZW10 ZWINT
